mmu-miR-1298
Mus musculus, Enrichr library TargetScan microRNA 2017

Set type: predicted targets of a microRNA
Resource: http://www.targetscan.org/

Genes (1745):
Xkrx, Rora, TRIM16L, Tcf4, Tmod1, Adamtsl3, Swap70, Sphkap, Wdr33, Map4k5, Rabep1, Zbtb42, Ypel1, Kpna3, Foxd3, Igdcc4, Tbx19, Ebf1, Phf21a, Nup58, Aff3, Zfp367, Sema3d, Ndfip2, Timp3,
Tmcc3, Taldo1, Esr1, Uhmk1, Tmem242, Tgfa, St8sia3, Xdh, Antxr2, Mbtps2, Tnfrsf8, Zc3h7a, Castor2, Rrn3, Setdb2, Tmem86a, Rims2, Selenom, Cd69, Epha7, Tmem229a, Actc1, Klhl2, ACSM2A, Tmem154,
Zc2hc1a, Trim39, Otp, Gpr158, Slc25a21, Nqo1, Prickle2, Ccp110, Slc24a1, Fip1l1, Ywhag, Cntn5, Acvr2a, Cd28, Hmgb3, Smco3, Fxr1, Fam120a, Blnk, Dmd, Kdm5a, Stk38, Ptprg, Ube2d3, Zcchc8,
Lrit3, Apba1, Kcnj9, Phf20, Tgfbr2, Rc3h1, Zxdc, Lpar4, Timcc, Thbs1, Sestd1, Usp48, Ermn, Meioc, AU040320, Eda2r, Sh2b3, Vps13c, Sox11, Ch25h, Zeb1, Oxnad1, Plaat5, Lhfpl2, Ppp1r16b,
Ipcef1, Pgap1, Gja3, Tmem165, Nrp1, Ccdc88a, Mcur1, Mia3, Hectd2, Elmo2, Pdk3, Tead3, Brms1l, Rai14, FAM133A, Acacb, Usp25, Gskip, Wrn, Prrg3, Tex261, Hnrnpa1, Prr16, Camkk1, Abhd18,
Vrk1, Rock1, Cimip2b, Prdm15, Rpl22, Afdn, Rgs6, Homer1, Atoh7, Gnaz, Synj2bp, Map7d3, Pde11a, Nhs, Txndc12, Tnfrsf1b, B3gnt5, Spopl, Wdr7, Rgs4, Max, Esco2, Ptgr3, Acaca, Ric8b,
Ptger3, Rimkla, Mab21l3, Bdnf, Usp7, Nedd4l, Tmem167, Atp1b1, Lmo2, Cul5, Serpinb7, Abhd13, Jmy, Cidec, Emcn, Prdm4, Enpep, Zdbf2, Cyp4v3, Ifi44, Guf1, Ptprt, Rabgef1, Psmd5, Uchl5,
L3mbtl3, UTP14C, Oxr1, Rps6ka3, Pax6, Appl1, Cdh13, Liph, Cyp51, Ncs1, Ppfia4, Ddah1, Nav3, Srpk2, Aqp3, Fancd2, Qki, Phlda3, Nt5c1b, Lsm14a, H6pd, Slc25a18, Trpm5, Mthfr, Dok6,
Gnb1l, Cfap44, Mfn2, Shprh, N4bp2l1, Fez1, Tgoln2, Kpna6, Phf6, Gstcd, Btbd3, Kcnmb2, Mtcl1, Fn1, Gabrb3, Col5a3, Usp49, Fli1, Pdhx, CYP3A5, B3glct, Clca2, Ccdc68, Gosr2, Prrc2c,
Wdr17, Mpeg1, ZNF275, Epha5, Pcmtd1, Ppp2ca, Snx1, Lgals8, Arhgap32, Sulf1, Dlc1, Tal1, Dkk3, DCANP1, Wfikkn2, Arap2, Dnajc3, Trpm1, CNTNAP3B, Cops2, Apc, Myrip, Inpp5k, Leng9, Hivep2,
Gpc6, Rimbp2, Ubd, Ocrl, Capza1, Bcat1, Ngef, Ube2n, Tmprss11b, Trim67, Arhgef12, Itih5, Wdr81, Vcf1, Fbxw11, Slc25a27, Arl15, Ppm1e, Stk4, Pgam5, Pan2, Washc4, Arid2, Mfap3l, C5ORF30,
Ctso, Sf3b3, Nsfl1c, Atp6v0c, St8sia4, Creg2, Adat1, Cnih3, Casp2, Rab6b, Cchcr1, Gsg1l, Foxn3, Gucy2c, Grb2, Trim5, Mturn, Map7d2, Scarb2, Rnf128, Cnst, Serac1, Celf5, Fgf12, Ampd3,
Elk3, SLCO1B1, Zfp260, Sugt1, Hoxa11, Cd80, St3gal3, Tmem196, Il18rap, C3ORF70, Caprin1, Bckdhb, Smad3, Tomm40l, Rab11a, Cadm3, Mapk9, Asph, Ppa1, Fam120c, Cdhr3, Rapgef6, Mob4, C20ORF194, Ambra1,
Pik3r1, Dennd1b, Piezo1, Gpr65, Trappc1, Tdrkh, EYS, Luzp2, G2e3, Vti1b, Gria2, Pikfyve, Rbfox2, Cap2, Ptchd1, Adamts9, Slc44a2, Klhl4, Oxsr1, POC1B-GALNT4, Pum2, Rhag, Mmab, Runx1t1, Dcun1d5,
Slc24a4, Pten, Lepr, Runx2, Ptar1, Dennd6a, FTL, Cimip2a, Gabra4, Ttbk1, Thsd4, Zfhx2, Slc14a1, Itgax, Lrrc8d, Wdhd1, Kdg4, Tmem185b, C1qtnf7, Tmem62, Prpf4, Adap2, Lrrfip2, Top3a, Cxcl13,
Mthfd2l, Bcl2l11, Kazn, Ptges, Sec22c, Clic5, ZNF80, Cdc7, Kera, Traf6, Rhobtb2, Slc1a2, Rab11fip1, Mbnl2, Myo15a, Adpgk, Tmem47, Fmo1, Ripply1, Lin28a, Vapb, Ap3s2, Cd84, Ssr3, Edem3,
Ret, Lrrtm4, Arf3, Stc1, Thumpd3, Atp13a3, Ncbp3, Zdhhc21, Gid8, Ppm1l, Zfp445, DDX60L, Cfap97, Ccdc8, Smad4, Lat, Irag1, Uhrf2, Slc31a1, Plaat1, Scn9a, Dusp8, CLLU1, Dgcr8, Yap1,
Picalm, Gtf3c3, Sos2, Ncapg, Pear1, Zfp516, Gng2, Rpa1, Vmp1, Bpgm, Med17, Ddx60, Slc16a12, Dcun1d3, Stk26, Ssr1, Lrrc19, SLCO1B3, Atf1, Hmgn2, Aff1, C2ORF72, Phf14, Sorl1, E2f4,
Fcgr4, P3h2, Bhlhe22, Chchd1, Pcyt1b, Spock3, Rgs13, Eif1ax, Prr18, Spsb4, ZNF831, Pdp1, Abtb2, Fgd6, CYP3A7, Plekhh2, C15ORF38-AP3S2, Lox, Wdfy2, Prtg, Smg7, C19ORF38, Ca13, Ankrd1, Vcpip1,
Ppp3ca, Zdhhc20, Hsd17b6, Eri1, Pdgfra, Skil, Ero1b, Zfp654, Itfg2, Abce1, Dag1, Prkar1a, Pan3, Trpv3, Lancl2, Greb1, Tpk1, Arid5a, Msh3, C2ORF68, Chic1, Abhd17b, Kcnk2, Arhgef4, Arhgap35,
Npr3, Dtwd2, Gfpt1, Fate1, Lemd3, Dld, Reep5, CHURC1-FNTB, Terf2, Hsd17b11, Zbtb8a, Poldip3, Ube2g1, Map3k2, Atp6v1a, Slfn14, Fgd4, Gpr55, Ffar4, Rabif, Stk16, Phldb2, Ice2, Ehd1, Mrpl30,
Nkain2, Selenoi, Med13, Gpr39, Tnn, Tent4b, Plekha2, Enox2, Pou2f1, Slc60a1, Zbtb38, Mier1, Cylc2, Nacc1, Ipp, Cert1, Ano3, Tmod3, Kctd12, Tln2, Mest, Entpd7, Ccdc3, Msl3, Ccna2,
Hexa, Gspt1, Dcp1a, Ehf, Smg6, Timm8a1, Ephb1, Nkx3-2, Onecut2, Birc3, Kmt2c, Zfyve16, Tet2, Pus10, C3ORF62, Necab1, Kat2b, Rgs5, Sox7, Eaf1, Elovl7, Sytl5, Nek5, Prrx1, Cyyr1,
Ralgps2, Dgkd, Rpusd4, Hgf, Sh3tc2, Itgb5, Mtpn, F5, Niban1, Cog3, Htr2b, Neurod4, Pde4d, Rab2a, Tmem127, Heg1, Gnai3, Mtmr3, Stx8, Heph, Tbcel, Thoc2, Hes7, Bbs4, Dclk1,
Trp53inp1, Smc5, Clmn, C6ORF89, Actrt3, Pgm3, Slamf8, Rassf4, Akap7, Chchd4, Serpind1, Nfasc, Sf3a1, Prkd1, Gdap1, Sema5a, Dusp3, Cdk19, Lrrc8b, Armc10, Dnajc6, Paip2b, Tmem164, Snca, Dpysl3,
Cldn18, Mbnl3, Rorb, Xk, Dand5, Casp3, S1pr1, Ufd1, Rmdn1, Tbc1d15, Gfm1, Denr, Med12l, Kat6b, Elavl1, Mbtd1, Elf4, E2f3, Slc15a3, Shank2, Ppm1a, Rab5a, Sox21, Serpinf2, C5ORF51,
Snap25, Map2k3, Dolk, Noc3l, Ptprd, Fry, Calca, Ids, Tgfbr3, Knstrn, Flg2, Brd9, Plpp3, Ccdc141, Yod1, Lap3, Adgrd1, Ak2, Tmem144, Ubqln2, Glod4, Farp1, Mis18bp1, Eps8l2, Kctd1,
Sptlc3, Zfpm2, Rps6kb1, Mitf, Otud1, Eefsec, Gpa33, Tfap2b, Scn3a, Ap1s2, Bcl6b, Ccbe1, Erlin2, Cped1, Igf1, Poli, Ttc36, Rag1, Adipor2, CYP3A4, Crtc2, Fos, Zbtb32, Ccnd2, Rpgr,
Tma7, Rabgap1, Igdcc3, Lhfpl7, Tspyl4, Plce1, Myo3a, Tnfsf4, Ptbp3, Baz1a, Gria4, Zbtb11, TMED7-TICAM2, D630045J12Rik, Slit1, Dcc, Tmem26, Chst10, Kcnj1, Trib1, Cep104, C1qtnf2, Recql5, Armc8, Map3k1,
Ikzf4, Sys1, C6ORF223, Tmem18, Trem1, Mgat3, Lynx1, Lpp, Arrb1, Abcd4, Mme, C15ORF41, Zfp182, KIAA1755, Tnfrsf11a, Ipo5, E2f1, Lpgat1, Krt6b, Amer3, Syndig1, Neurog2, Trim23, Dst, Pak5,
Kif3b, Satl1, Lrrc55, Tmem44, Ets1, Cybb, Dcaf10, Mia2, Ipmk, Pabir1, Cntn4, Col6a6, Zfp526, Irs1, Smap2, Clip3, Fbxo10, Neto1, Unc119b, Fras1, TMEM257, Camta1, Rbms3, Nipsnap2, Sec24a,
Ube2r2, Kank2, Dyrk1a, Glra3, Fam13b, Ca8, Abat, Zdhhc2, Vps41, Hook3, Afg2a, Bcl11b, Atrn, Kansl2, Txnrd1, Slc35a1, Marchf5, Ric3, C16ORF54, Taf5l, Cd93, Nap1l1, Paxbp1, Dhx16, C21ORF62,
Zbtb21, Il20ra, Dusp16, Scd1, Nptn, Sp3, Arhgap20, Smim12, Sh2d4b, Crem, Pde4dip, Cdh12, Msrb1, Adam9, Cflar, Tnik, Dthd1, Fgf2, Ppm1b, Sun3, Zfp512, Abtb3, Tgfbr1, Gng11, Pabir2,
MTRNR2L1, Tprg1, Rnf19b, Cc2d1a, Plekhg1, Pcdh11x, Sgcd, Ncbp2, Rab22a, Sertm1, Nfib, Fem1c, Heyl, Klhl24, Arl4c, Cast, Cldn20, Grin3a, Map3k3, Atg14, Dpy19l4, Has3, Robo2, C16ORF72, Stn1,
Gcm1, Grk3, Zfand5, Ctif, Ppp2r1b, Rnf20, Flt1, Celsr3, Nfyb, Pwwp2a, Zdhhc15, Tspan7, Foxp1, Tmem245, ZNF483, Tfrc, Bambi, Zfp143, Nup160, Rad23b, Aass, Atp1a1, Adam22, Pcsk6, Cct4,
Bace1, B4galnt3, Mcl1, Zscan26, Atf7, Golph3l, Kcnh1, Atp6v1g1, Miga1, Gsdma, Sacs, C2cd2, Kl, Cnksr3, Cntnap2, Ccser1, Pnkd, Spats2, Phyhipl, Pakap, Scml4, Rpf1, Pcdh15, Slc2a13, Sms,
Rbm19, Tbr1, Efcab14, Lypla1, Slc6a14, Dph3, Ddhd2, Zfp704, Wasf3, Pde5a, Rnd3, Zfp24, Sirt3, Miox, Catsper2, Tesk2, C6ORF118, Slc20a1, Ino80d, Calcb, Slc46a2, Slc10a2, Bdh2, Mtarc1, Gm2a,
Zfp697, Pcgf5, Lrp2, Ablim2, Rfxap, Il17rd, Capn7, Atxn7, Ppargc1b, Gab1, Atg10, Ppara, Slc16a9, Cpe, Synpo2, MYEOV, Nalcn, Fsd1l, Thnsl1, Ednrb, Arfgef2, Txlng, Taok1, Carmil2, Gfi1,
Otud3, Dkk2, Asb1, Cldn2, Shisal2b, Arfip2, C12ORF60, Adamts3, DCAF16, Pla2g12a, Wdr76, Lysmd3, Dnaaf19, Gramd1c, Notch2, Tmem233, Tfcp2, Hycc1, Plet1, Pdcd2, Dazap2, Ddx39b, Serf2, B4galt6, Tns1,
Ascc3, Map4, Smarcc1, Lonrf1, Eya4, Rmnd5a, Plac8, Cdc42se1, Lifr, Arid4b, Marchf2, Nfe2l1, Crebzf, Ammecr1l, Aak1, Ccr7, Slc11a1, Myo6, Man1a2, Acsl6, S100a2, Zpbp2, Taf1, Mal2, Il1b,
Fbxo16, Fam3b, Mbp, Dusp10, Pabir3, Mga, Ttbk2, Igsf10, Eef2, Kbtbd6, Foxk2, Slc5a7, Tcaf1, Pcgf3, Apool, Amtn, Mpped2, Arid1b, Pip4k2b, Prdm10, Ddit4l, Plag1, Pgpep1, Mtcl3, Tll2,
Slc13a3, Orai2, Mst1r, Phactr2, C6ORF106, Gcnt2, Galnt4, Abi2, Mob3c, C1ORF226, Hccs, Fndc3b, Zc3h7b, Ubn2, Cacnb4, Exoc6, Tnni1, Ndst3, Ubtd2, Tenm2, Ppp6c, SPATA8, Arf6, Tnks, Mmp28,
Dhx15, Sec16a, Lancl3, Medag, Dse, Lrrtm3, Artn, Bclaf1, Rbm26, Oprm1, Cd36, Tmx1, Nfatc3, Ppip5k2, Fam131a, Zscan25, C7ORF49, Adgrf5, Hapln1, Nyap2, Pik3c2g, Foxj3, Adgrg4, Chst9, Abca5,
Fbxo3, Cdc14b, Usp14, Stau2, Trat1, Fbln1, Mims1, Vsx1, Gcfc2, Cnnm2, Apoa5, Golga7, Pgr, Carf, Trappc8, Serp1, Sufu, Fam81a, Erp44, Klf13, Zfp507, Des, Dennd5b, Cnot7, Rybp,
A4gnt, Atp5mc3, Cxcl12, Ap5m1, Slc46a3, Limk1, Tab3, Adcyap1, Pou3f2, Galr1, Zbtb34, Slc7a11, PCDH11Y, Trpv6, Ric1, Map9, Naa15, Ubr1, Nin, Fntb, Spin1, Nrip1, Far1, Adgrl4, Fermt2,
Adcy1, Prkab1, KRTAP12-2, Ccser2, Ccdc117, Supt20, Or51e2, Mchr1, Fam135b, Zbtb10, Klf12, Cox7a2l, Tenm1, Map3k13, Tbx15, Magea5, Rbm18, Aga, Spata33, Gap43, Cbl, Aqp2, Atp11b, Or4n4, Mthfd1l,
Otud6b, Cimap2, Ctdspl2, Unc5cl, Rhobtb3, Wnk1, Dio2, Zcchc14, Csdc2, C1ORF21, Ppif, Lmx1a, Map1b, Calm1, Bag1, Ikzf2, Iyd, Dlg1, Fut4, Rab6a, St13, Ccnt2, Slc24a2, Itpk1, Hs2st1,
Pappa2, Ing5, Arhgef26, Mtdh, Mlec, Trim32, Slc25a24, Rasal2, Bnc2, Phf20l1, Glb1l2, Rpp30, Calb1, Abca1, Cbfb, Chuk, FCGR3B, Prom1, Ssh1, Ldlrad4, Rab12, Slc35e1, Dcph1, C1ql3, KIAA0408,
Fut8, Rint1, Atg4c, Exoc5, Stab1, M6pr, Papss1, Tnfrsf21, Creg1, Mad2l1, Trim2, Pgrmc1, Dync1i1, Polr3b, Shox2, Dach1, Smc1a, OR52K1, Fstl1, Emx2, Camk2n1, Tmem170b, Pax8, Zswim5, Ppp2r2c,
Hycc2, Lin54, Rmdn3, Utrn, Spata13, Eps15, Gna13, Rbm12, Zc3hav1, Il13ra1, Adcy2, Lmo3, Elac1, Chm, Marchf3, Mtmr7, Sv2b, Mdn1, Spaca1, Nln, Rbm41, Golga7b, Hlcs, Megf10, Ly6e,
Piwil1, Pigk, Elovl2, Etf1, Hpgd, Atp2b2, Vps13a, Myorg, TP63, Mapkbp1, Birc2, Zfp148, Osbpl6, Rb1cc1, Zcchc10, Ppp3r2, Foxo3, Bcl11a, Ccng2, Atp5mg, Dab2, Egf, Mtmr9, P2ry1, Rufy2,
Hdlbp, Eid2b, Ncam1, Pcsk1, Lgi2, Tmem120b, Igf2bp1, Hsd11b1, Wac, Slc7a14, Shc3, Ldb2, Grpel2, Pals1, Rhou, Caprin2, Limd2, Pkia, Ralgapa2, FUT10, Nsun7, Usp46, Cwc25, Arl4a, Celf6,
Syncrip, Fam76a, Fut9, Ro60, Cyld, Kitl, Unc5c, Cd99l2, Cplx3, Mfsd6, Helz, Snap91, Reep1, Phip, Crppa, Rgl1, Alg10, Ube2h, Hopx, Xylt1, Fmn1, Nemp2, Rasgrf2, Myo9b, Myct1,
App, Rufy1, Aatk, Cyp1a2, Slc38a5, Cox7c, Xkr5, Neo1, Rab11fip2, Msi2, Unc5d, Snx9, Armc2, Dap, Tmed5, Socs6, Rhot1, Samd12, Vamp4, Impg2, Nkx2-4, Samd5, Slc6a17, Meis1, Gpcpd1,
Sqstm1, Apaf1, Spty2d1, Nek7, Spin4, Mxi1, Canx, Lhfpl1, Thsd7a, Zdhhc23, Spred2, Rpe, Stxbp3, Strbp, Tent5d, Eml6, Klhl42, Abi3bp, Sbno1, Myzap, Tfdp2, Sgms1, Wwtr1, Sin3a, Tef,
Dcp2, Polr2m, Vrk3, Znrf1, Nos1ap, Kbtbd13, Itih6, Coro2b, Zfp592, Tmub2, Sntb1, Grem1, Ttc19, Nhsl1, Icos, Casp12, Col12a1, Mcf2l, Unc80, Nmd3, Gpat3, Tmem100, Gli3, Tceal7, Clec5a,
Glt6d1, Cnot6l, Jak1, Corin, Peli3, Il1rn, Smndc1, Btbd7, Ccdc149, Tbc1d30, Map2k7, Osbpl2, Crebl2, Fah, Prkag3, Lyz1, Elk4, Syt9, Rapgef4, Ptchd4, Tmod2, Cybrd1, C1galt1, Ppil4, Prpf40a,
Rhbdl1, Tmem135, Cdc50a, Scai, Papss2, Aff2, Rtkn2, Atxn3, Trappc6a, Parva, Sema3g, Nphp4, Spred1, Vldlr, Stc2, Hr, Crtap, Stxbp6, Tspyl1, Phc3, Rbpms, Arel1, Eef2k, Cldn12, Maoa,
Chml, Rab39b, Cyria, Anxa7, Chrna4, Fgfr1, Cthrc1, Cmtm4, Lmo4, Mep1a, Nfam1, ZNF544, Ttc33, Kcnk7, ZNF645, Galnt1, Bbc3, Bag4, Lgsn, Ccdc50, Fam98a, Edn1, Lancl1, Dbx2, Mak16,
Trps1, C9ORF40, Btf3l4, Ypel5, Trim16, Samd8, Ifng, Lrat, Slc22a2, Stam, Gjb6, Ago1, Mical3, Slitrk2, Ereg, ACSM2B, Net1, As3mt, Apeh, Adgrf4, Lamtor3, Ip6k1, Erc2, Pcdh7, Ano6,
Trappc11, Zfp3, Vcan, Cntn3, Nkd1, Ten1, Cers6, Caap1, Cask, ZNF606, Cyb5b, C8ORF86, Aadacl4, Samd13, Tmem218, Uqcrb, Adamtsl1, Efna5, Cxxc4, Synm, Agpat4, Htr7, Inhbb, Ppp6r3, Nrk,
Cdip1, Neto2, Ufm1, Dnajb14, Setd7, Macf1, Dpt, Ablim1, Tsc1, Nmt1, GABPAP, Dlst, Rmi2, Kbtbd11, Luc7l2, Bmp7, Siglec1, Hspa12a, R3hcc1l, Prrg1, Sdr16c5, Sptlc2, Dync2h1, Ptx3, Pdpr,
Gng4, U2af2, Pate1, Arfgef1, Megf9, Med29, Btbd18, Hs6st3, Mcm9, Pabpc4l, Ndrg1, Sytl4, Prpf38a, Nr2c2, Bbs10, Opa1, Tmem232, Cox17, Trdmt1, Atg2b, Aff4, Tpbg, Hnrnpu, Pigv, Hemk1,
Myocd, Fam133b, Lig3, Trak1, ZNF582, Brinp3, Nup88, Slc23a3, Mdga1, Pdpk1, Ppef2, Lrif1, Tpd52, Tjp2, Usp30, Ghitm, Pex13, B4galnt4, Strn, Bid, Zbtb3, Glyat, Hal, Cdk6, Mbd1,
Secisbp2l, Pds5a, Adam19, Phlda2, Nadk, Med9, Ptk2, Emilin3, Cpeb4, Fam204a, Srgap3, Als2, Hes2, Hira, Npy2r, Crls1, Dzip3, Atp1b3, ZNF605, Dmxl2, Mrs2, Rala, Poll, Ripk1, Agfg1,
Hoxa10, Shc4, Smad5, Pclo, Lsamp, Arl5b, Smad2, Slc30a5, Rassf2, Mmgt1, Cnksr2, Hsd17b4, Snai2, Mxd3, Klhl31, Sorcs1, Ms4a2, C4ORF3, Zbtb41, Sdc4, Nufip2, Slc72a1, Plekhf2, Ppargc1a, Tead1,
Cacna1a, Ublcp1, Ugdh, Prkaa2, Nfatc4, C1ORF116, Dlg3, Kpna1, Pex12, P4hb, Mmachc, Acsm5, Plcxd3, Dhx8, C8ORF46, Sowahb, GZMH, Pfkfb2, HIST1H2BD, C17ORF102, Kif1b, Usp47, Rxfp2, Cdc73, Pou4f2,
Arl1, Fzd4, Spry4, Cntn2, Med27, Ythdf3, Mapkap1, Zfp451, Mccc2, Ticam2, Cnih1, Gpd2, Gpr107, Sox1, Wdr36, Ube2d2a, Pacsin1, Strap, Rbsn, Itpkc, Kcnq3, Lin28b, Ddx3x, Klhl32, Zbed4,
Creb5, Meaf6, Eml4, Tigit, Zfand3, Cyp24a1, Cpxm2, Stradb, Rbm12b1, Rarb, Nr2e3, Or4k1, Cfap263, Fgfbp3, Srrm1, Pitx1, Anp32a, Dhrs7, Mnt, Heatr9, Srgap2, Mrpl35, Amot, Raver2, Maf,
Nexmif, Ddx3y, Gpr26, Eif4enif1, Acad8, C16ORF52, Kcng3, Parp14, Plxna4, Erbb4, Vgll3, Sesn1, Pggt1b, Usp37, Lrch2, Olfm4, Nucks1, Cpa3, Drosha, Chmp5
